Organism: Mus musculus
Source: Gene Ontology annotations
Aspect: biological process
Evidence codes: IMP mutant phenotype

Genes annotated directly (4):
- Asah2 (N-acylsphingosine amidohydrolase 2): involved in, IMP PMID:16380386
- Enpp7 (ectonucleotide pyrophosphatase/phosphodiesterase 7): involved in, IMP PMID:21177474
- Aqp1 (aquaporin 1): acts upstream of or within, IMP PMID:11121384
- Arx (aristaless related homeobox): acts upstream of or within, IMP PMID:22387004

Further genes annotated to more specific terms (9):
- Abcg5 (ATP binding cassette subfamily G member 5)
- Abcg8 (ATP binding cassette subfamily G member 8)
- Cd36 (CD36 molecule)
- Cel (carboxyl ester lipase)
- Ldlr (low density lipoprotein receptor)
- Lima1 (LIM domain and actin binding 1)
- Npc1 (NPC intracellular cholesterol transporter 1)
- Npc1l1 (NPC1 like intracellular cholesterol transporter 1)
- Pnlip (pancreatic lipase)

GO term: lipid digestion
The whole of the physical, chemical, and biochemical processes carried out by living organisms to break down ingested lipids into components that may be easily absorbed and directed into metabolism.
Identifier: GO:0044241
Parent terms: is a digestion
Child terms with annotated genes: intestinal cholesterol absorption (9)
